Organism: Homo sapiens
Source: Harmonizome dataset Allen Brain Atlas Prenatal Human Brain Tissue Gene Expression Profiles
Set type: tissue
Association: gene-tissue associations by differential expression of gene across tissues
Measurement: gene expression by microarray

High expression (1643):
ANKRD52 SMG1P7 SPRR3 KERA ACTA2 ZNF600 C1QTNF7 SLC2A7 LCE3D CRCT1 LRP1 ZNF557 CCL2 GAS2 IPO5P1 LGALS9C UCMA HYAL2 PGGHG LRRC8C CPZ CCL14 PTK7 ALG2 ESYT2
OLFML3 COL6A2 NCF1 CNN2 LOC100190986 NUDT16 SLC38A5 MR1 C1S SRPX2 AGPAT2 COL5A1 CYP1B1 AFAP1-AS1 PDLIM1 PABIR1 APOL3 CRNN KCNMB3 ASIP WNK4 ANXA13 SVIL PCOLCE TAGLN
SLC43A1 DEFA3 TRIM21 CASP10 FKBP7 APOL2 WNT2B NID1 VAMP5 PROCR CNN1 INA SLC13A4 FBLN1 PLN APLNR CYB561A3 GARIN2 ZG16B C7 OTULIN YIF1B OLAH KLKB1 MUSK
OSR1 MRGPRF GFPT2 GPX7 ECE1 NCF1C TPM1 MARCO SLC47A1 COL13A1 ATP8B1 COL18A1 COL7A1 PPP1R3B ICAM3 LAMC1 COL4A2 LDLRAP1 EGFL8 COPZ2 HIC1 ASB9 AMBP ST6GALNAC3 ZNF394
TAS2R1 ALX3 MOV10 GIMAP1 OLFML2A TRAK2 MYCT1 AOC3 LOC729305 CFHR3 ARHGEF35 TRABD2B ZNF765 TBX15 HCAR1 ARID3A FLNB SERPIND1 HOXD12 C16orf89 ABCA9 STK38 KIAA1210 COL15A1 SNED1
VWF FLVCR2 HHIPL2 TM4SF1 ACTN4 SLC35D4 LAMC3 CALHM5 PAPLN ZNF160 LILRB5 SIGLEC1 TNFRSF14 LPAR1 ANKMY1 EGFLAM RNF148 KDELR2 S100A11 KLHL41 PDGFRL OMD EIF4E2 FAM20A FRMD6
GBP1 CRIPTO3 CFH IFITM1 SRPX FN1 GIMAP5 UBL4B CLEC4A FOSB CD14 ZNF345 PCDH12 CLDN5 PTGDR DDOST SLC6A20 SLC22A6 RNASE1 CD34 IFNAR1 STAP2 IQCF6 TMEM79 PPP6C
COL3A1 KIAA1671 EIF5B ECSCR TPM2 UBA7 SLC7A5 NIBAN1 AEBP1 PAMR1 FAM78A PGF SLC38A11 CXCL12 SIX1 NR1H3 ITIH5 CD28 MGC39545 RETN LIMS3 BHMT2 PDZK1 PTGDS LOC100133131
HERPUD1 GIMAP8 CYTH1 AGR2 WIPI1 OLFM4 GGT5 SLC26A7 VKORC1 CTSK FOXC1 RPL11 ALDH1A2 ITIH2 OR51E1 IFITM2 ZNF880 CEMIP RBPMS HSPA12B CMBL SLC6A13 LYVE1 EMILIN2 CLEC16A
MRC1 OGN AMOTL1 SIDT1 FCGRT NID2 CLIC6 DEDD ROR1 TGFB3 IGFBP4 COL1A2 TCN2 MRO PRRX2 MSX1 TNFSF10 DAB2 TXNDC5 EMCN TWIST1 LOC100129917 ROBO4 NKG7 FUT4
KCNJ13 KHDC4 TEK ICAM2 KLF17P1 SQOR PRND ADGRF5P2 GJC3 SHE PGA3 ZDHHC20 HCP5 MGC24103 LRRFIP1 MYOF PCDHGB7 PLBD1 PAX4 RCN3 ADGRF5 CASP12 NAA50 IL1R1 AOX1
ARHGAP29 LOXL2 CTSS SCGB1D2 LOC100131294 DDX19A SERPING1 TMEM204 IFITM4P CLEC3B ADGRA2 FAM124B ETFBKMT USHBP1 TMEM236 SULT1C2 TIE1 KLK1 SFTA1P CMTM7 RAB13 MPZL2 PGM5 BST2 PGR
MUSTN1 IL11RA DNAJB6 ADCY4 TMEM37 BCL6B CA5B DERL2 SOX7 LPAR6 EIF2AK4 PECAM1 TFPI2 GCC1 FLI1 MS4A4A CALU CRIPTO CES1 MTG1 WFIKKN2 HSD17B1 SCGB1D1 IFITM3 MYOC
FAM43A DSP APOBEC3G IRAG1 ITGBL1 AIM2 TMEM25 HHATL RPL17P50 INTS4P1 FABP4 COLEC12 CAVIN1 ABCG2 TBX18 LPP FCN1 DUSP1 COLEC11 FBLN2 ALG5 CCDC141 COL1A1 ABCA4 NAIP
GIMAP7 STAT6 SEMA3B CFI PPIB ANGPTL7 FXYD5 BMP6 TMEM132C CD248 SERTAD3 ARHGEF5 GPR146 CDC42EP5 P3H1 SH2D4A MYLK2 GNGT1 H19 LNPEP MARVELD3 SPRR1A ERMP1 FBN1 XBP1
CARD6 LUM OR2A20P MGP DPT RIPK3 VNN2 ACTG2 UNC45A GJB6 MAP4K2 TENT5C COL14A1 CTSL CRTAP FBXW4 TGFBR2 TCEANC2 TRIT1 THAP6 SLC26A6 S100A4 SERPINB1 SLC16A6P1 EMP1
APOH MYO1D ZNF429 CHP2 IRF1 CD164 SLCO2B1 HMOX1 GIMAP4 ATL3 MS4A6A UACA FOS RBP7 GZMA ERG HTRA3 ANP32BP1 SLC41A1 CAVIN2 CTDSPL SP140 SAP18 CTSLP6 SMAD6
TRIM38 WNT6 F10 FGR ZNF549 ZNF366 MAX PXDNL LAMB1 CD1C APOBEC3F EVA1A BPI PDZK1IP1 ALG10 IL17B GATA6 GALR2 FMO1 ADAM12 MSRB3 CYTH4 ATG7 FOXD2 PPP1R14A
DRAM2 UAP1L1 CTHRC1 LINC00671 NCF2 SULT1E1 CPQ GPIHBP1 CHD6 FGD6 OR2A9P CD163 COL6A6 STAT5B PLEKHF1 KDELR1 GAB3 USP36 CETP LAMA4 DCN SNRPB2 PURB SLC26A2 B3GNT9
GGA1 DIPK2B SMARCD2 TEAD4 IGFBP1 MS4A15 ACCS LAMA2 LTB ZNF430 STAB1 AIMP1 SLC9A3 HIGD2B CTSL3P PRELP RGP1 HLA-J ASPN SYNPO FOXF2 LOC391722 SMAGP GOLGA6L1 FRMD7
PAXIP1-AS2 FOLR2 PRRX1 PRDM6 FAM53A SMUG1 PPIC ADAM15 PREX2 CCL19 PLA2G4A SPINK5 IFRD2 CASP5 INE1 DAZAP1 ARSL HHEX OIT3 ARRDC4 FBXW4P1 OAF IL10 ARL6IP4 ANGPT2
RRN3P2 LCK CRABP2 TNFAIP8 GPBAR1 NUPR1 SERPINH1 TRIM34 CCRL2 PCBP1-AS1 TACC1 DNASE1L3 TLR4 VOPP1 KIF1C HLA-E CGNL1 VPS26C TMEM88 TPR SPRED2 SLC16A6 ZBTB1 TGFBR3 RUSF1
KDR ENTPD1 ARL4C BHMT CD151 MRPS10 ITM2A TBC1D2B HIGD1B ANXA4 CTSC BMP5 RPIA FOXL2 LCNL1 P3H3 SLC6A4 SCARA5 TNN XAF1 CAVIN3 ORAI1 CYP3A4 NHLRC4 NAALADL1
RRAS OLFML1 REXO1L1P NGFR CPED1 KLK8 PTPRB ADAM10 LRRC32 COL12A1 DSCR10 TPD52L2 TES HIBADH MIR663AHG MGST2 MILR1 SEPTIN6 RNF43 F13A1 GSDMD PHLDB2 PKD1L2 GPER1 ANGPTL4
PIN4P1 PLAC9 CYBB TRIM41 ENPP6 GJB2 JTB DIO2 HNRNPH3 LRRN4CL TMEM64 RHD LEPR TNFRSF1A ZNF260 FCER1A SLFN13 GPX8 ZNF234 CYP3A7 CASP4 CCND1 NET1 RNASE6 RIPK1
DCAF12 LSR EMP3 CPM AHNAK IL15RA MYL5 BATF2 PPDPFL VCF2 IRAK1 ARHGAP1 COBLL1 MAPKAPK2 SLC66A3 EIF1P3 PVR BEND5 MFSD2A LGALS9 TMEM92 CLEC2B EPSTI1 JCAD BNC2
ESAM SLC25A37 GLT8D2 SH3PXD2A EPC1 LINC02381 SIL1 MAN2B1 RCL1 APRT HBA1 H2AJ ARSI EPB42 TBX3 KDELR3 MYLK CFB SLC25A31 HEY2 CD209 FMOD KIAA1755 NUDT13 GNG11
ARNT2 JUNB ALPK2 ECM2 TMEM59 JRKL TSSK2 JUN ATXN7 SLC2A12 ATP6V0E1 ANP32A-IT1 PIDD1 CMKLR1 WDFY4 IER2 NPC2 SH3TC1 NFE2 CAV1 BLVRB SH3TC2 CLDN25 SERTAD1 TOR4A
RANBP3L HBB ZNF208 MLPH PLCG1 SLC49A3 BMP4 LYL1 HEMGN LINC00896 ITGA11 LINC00689 MXRA8 COL6A1 EFCC1 CCL8 FERMT3 MYO1C ANXA2P3 C2CD4B RAB7B C22orf46P LXN CARD8 GADD45B
SPNS1 C11orf52 RECQL5 ZNF217 DRAM1 ITPRIPL2 COL4A6 SPARC GBP2 RCSD1 EHD2 NTN5 SLC22A3 TCIRG1 RAI14 C1QTNF12 CLEC7A FRZB LIPI SGCD SLC7A9 PHACTR2 C2 CYSLTR1 LY96
CLIC3 LAPTM4A BRI3 EDN1 TWIST2 GPR65 RAMP2 MTURN ALAS2 HVCN1 ALDH1A3 LCMT2 DEGS2 ZNF962P THG1L AHSP RABGAP1L ZNF813 GYPC FAP ZNF141 ZNF737 FGD2 SLC14A1 DAAM2
ATF3 CCDC68 TMUB2 CDK11A HESX1 GIMAP2 SIPA1 CASP8 EIF4EBP2 SYNPO2L TM4SF18 BMX KLF11 UGT2B7 PLOD1 UGT2B28 TP63 FNTA TSPAN8 HLA-DMA TRIP11 TNFRSF11A SMAD3 PARP14 GYPB
LMAN2 CLEC14A STT3B TPST2 SCP2D1 ZC3HAV1 CYB5A CORIN ZBTB11-AS1 ANXA9 CALD1 STIMATE CXCL2 ERCC6L2-AS1 CTBS EFNA1 HBA2 HRCT1 LPAR3 CD59 ERP27 VIM GYPA CXCR4 ZNF17
CCL13 VEGFD CYP3A5 CLIC4 FGFBP2 PLD1 GOLGB1 FBXO40 TMC6 ZFP36 CLTCL1 SBSPON EDN3 LOC653513 ZEB1 KCNE3 APOL4 ALPL VAMP8 TGFBI NUP188 EI24 MOB3C CRIM1 RXRA
NECTIN2 ZCCHC24 COL5A2 FGD3 TLCD5 STMP1 MYL12A POU2F3 EML4 GALNT12 SCARF1 DSG2 CCM2L PLEK BROX IDO2 SERF2 CCDC192 HBZ ST6GALNAC2 TSR1 HBM TSPAN15 AGPAT4-IT1 LUZP1
YME1L1 SLC13A3 FAM74A4 CSAD RBBP5 CHCT1 KCNS3 MPP1 MLKL BCL2L12 STOM MEOX2 GPNMB NDNF OLFML2B IRF2 CNOT1 HBBP1 P2RY14 IFT54 RARG MXRA5 ZNF223 LRRC70 WDR86-AS1
DTX3L TMEM35B SERPINF1 HOGA1 ZNF75A RAB11FIP5 FGL2 HLA-B PLGLB1 CRIP1 ITGA10 ANTXR1 ASB14 ANXA1 HLA-L GXYLT2 CAV3 TMEM238 ICAM1 MGC27382 FKBP5 PLTP SAA1 AVEN CALHM2
SLC7A11 DYSF KRT10-AS1 RMP64 KRTAP19-2 FFAR2 KASH5 EGFL7 DNMT3L CD36 VEGFC ANP32B ABCB1 ZDHHC3 CPXM1 HBE1 PDE4DIP DNAJC14 CPT1A HERPUD2 DDR2 CDC25B LSP1 ANP32AP1 DCDC2
PCDHGB6 SMG1P1 SRGN TIMP1 DSC3 LOC220729 ALOX5AP CD33 CDA SLC16A12 FKBP11 ZNF56P SLC8B1 EPAS1 ZNF66 SLC24A1 SOD3 NREP C1orf115 ZNF117 RAB11FIP1 TDRD1 FLT3LG HBG1 ZNF275
NCF4 ARHGAP19 PDCD4-AS1 HDGFL2 C3AR1 MBOAT2 RAMP2-AS1 FLT4 PFN2 NFKBIA PLA2R1 LOC730110 SNF8 C1orf54 TMEM220 HSPB2 ANXA2 UGT2B10 ITPR3 STK3 ACP5 NMI ZNF736 KRT16 PGM5-AS1
TRAM2-AS1 MNX1-AS1 IFI16 WDR86 ANKRD50 NR3C1 SLC4A1 IGF2 PXDN PYGM SLC35A4 EVA1B PAQR8 GNGT2 ZNF536 ELOA ZNF550 TPCN1 HLA-F MCAM LOC100131479 NPAS1 RGS3 LMNA XIRP2
IL6ST TMC8 TIPE2 CLIC1 IL18 HLA-DMB CARMN RELN REPS2 CD40 ID3 FBLN5 CYB5B CLCN6 LAYN RIPK4 LMAN1 ITLN1 S100A9 ATP10D RBBP4P1 KLHL6 FLJ42393 NCOA3 NSUN4
OR10G8 CCN3 CCDC86 PPP1R8 IL21R SPTLC2 C1R TMEM176B KCTD10 NFAT5 ANXA11 PLB1 CAPN14 TAF12 HLA-G VSIG4 ZNF728 ADAP2 TMEM150A LGALS1 CCDC59 AFAP1L1 CIMAP1C EDEM2 PLSCR4
ROR2 ANP32D ZNF730 TNFRSF9 S100A8 SLC3A2 ATOH8 ZNF595 SPRR2D LTC4S PGPEP1 CLIC2 GPRC5C BNC1 SLC26A4 UNC5B FAM20B GC NRIP2 TBC1D23 MMP2 ADAMTS1 LOC100128979 EDNRA ZNF264
MVP PDLIM4 NUDT16L2P C1QA FMR1NB ZNF85 PRPH ZAP70 TFEC ACTBL2 ANGEL1 RGS5 WNT16 HBD FOXF1 A2M DHX34 TMEM248 RDH10 CNOT4 HAAO CHST4 TMEM100 RRBP1 CYTL1
DNMBP ARSG LOC730268 MMP21 HOXD1 DEFB1 SWSAP1 MARCHF6 CD109 GXYLT1 CALCOCO2 C19orf38 NLRC4 KRT1 SCGB3A1 ZNF143 FMO2 SAMD4A LOC729839 STAT3 ITFG2 TNFSF15 PDGFRB TSN TCF15
MS4A14 MYO5C SLAMF9 ANP32A KLHL26 TXNDC15 SDC1 NEFH RAC2 LRRC25 MICOS10 ACKR3 HPGDS EHD4 SLC38A4 LOC100133299 SCGB1D4 SELENBP1 ZNF92 SNX24 HAPLN3 C15orf62 C4A XRN1 LEF1-AS1
TNNI2 HMCN1 SLC25A39 TMEM109 MBTPS1 C22orf31 ARHGAP30 ITGA1 DOCK6 ZNF680 NRROS EIF3K PPARD ZNF479 ANTXR2 NYNRIN MAN1A1 IGFBP2 SEMA3G PROSER2 CALML4 PLSCR3 SLC29A1 MTMR4 ZNF665
POSTN UTP11 ANXA2P1 ELF4 SLC39A8 DCTN5 MRPL36 CSTB FNBP1 MAN2C1 CD52 GMCL2 CD93 TNNC1 HSD17B10 METTL24 ZNF134 CAPZB TRIM26 TXNRD3 STARD8 OSTCP1 FLJ45513 RERGL SLC22A15
ARHGAP28 ZNF699 STX16 TCEA3 SYT15 ARL4D CAPN6 BAG3 TAMALIN TRIR WDR43 CNPY2 ZNF14 TIMP3 LOC729915 DNAJC30 CD302 ZNF708 SCML2 ARHGAP25 ZDHHC18 ENG LIPA SPRTN GJA3
CTAGE9 SEC14L1 PLEKHA4 ECM1 PRSS21 CCDC178 NKD1 PLEKHG7 OR2T8 SNRPD3 GMDS ZMPSTE24 CPD TIMM13 MRPS18A LBH GAB2 ARHGAP11B SCUBE2 TDRP LMCD1 CERS2 SUPT4H1 FCGR2A DEPP1
BCL2L11 LOC341378 PAPSS2 B4GALT1 MAF WWTR1 SNAP23 PKP2 ZNF733P HPX ZNF676 SULT1B1 ARAF GRM4 TBC1D10C ZNF107 LOC100132705 TMEM101 C21orf91 VSTM4 FRAT1 VASH2 REDIC1 TNP1 C1QTNF2
ATF7IP2 FHL2 CST6 CD180 COL2A1 FBN2 KCNK17 USH1C CXCL8 SPDYE2B CSTA SPRR2C KLHL9 CYREN TLR5 IL3RA AGMO PABPC4L ARHGAP9 POLL SLC39A11 KCNJ2-AS1 ZNF726 LILRB3 EPM2AIP1
ANGPTL5 HLA-C CA4 LOC727930 ARSJ NOSTRIN CABLES1 ANKRD9 GGTA1P SAPCD1 SNTB2 TRAPPC3L CSRNP1 TGFB1 LRRC17 CCN4 CLDN11 FLNC POM121L9P SCARB2 ZNF99 ERRFI1 TOMM6 SLC39A13 IFI44
RCCD1 PLAAT2 VASH1 DHH RHOJ ROCK2 HGFAC ZNF714 ACVRL1 CD2AP CREB3L2 CTAGE4 PEAR1 MAFB PARP12 TBC1D8B CCR1 BCL2L2 BACE2 STIM1 CABP7 CCDC102A TPGS2 IL18R1 KLRK1
GSN CYBA PTPN11 PHYKPL KCNJ2 ABHD14B MSR1 RMDN1 AUP1 CS DSE TCF19 PIK3AP1 LEF1 MYH9 ORMDL2 TIPARP ZNF100 HEXA KAZALD1 MFNG KRT35 SLAIN1 NUDT4B CCDC154
LILRB1 PAQR6 MTSS1 USP30-AS1 NAALADL2 RBM22 SYNGR2 APOBEC3C LOC283701 TYROBP SLC25A43 FUCA2 SLC22A13 C1orf56 RAB3IL1 ARHGAP31 TMEM45A CTSH MTUS1 WASF2 AMY2A PRAC1 SFN H3C7 DENND3
CRTC3 RASEF PAGR1 ZNF416 NPM1 IFI35 ADORA2A PRKCH ARL5B CREB1 GSTK1 CXCL1 INSM2 PRCP SEC11A ILDR1 FKBP10 FAM3A SLC52A3 TNIP2 BFAR DKK2 CASTOR1 IDE ZNF492
INSC BLTP2 LRMDA ZSCAN2 H3-4 GANAB GOLGA6L5P PDCL SUSD6 GUCY2F HERC2P4 SMAD5-AS1 SUSD2 SLC2A4 PALD1 APOBR COL6A3 LOC100288315 SLC2A1 ZNF652 SSX2B TXLNB CSF1R TMEM255B STX1B
ETS1 CD1B RHBDF2 MTMR14 SCNM1 SP100 TNFRSF18 TMEM71 FAM3D CARD9 MPEG1 TSPAN4 PLEKHH3 CEMIP2 C1QTNF3 GOLGA8J ADORA2B STARD3 LOC646903 ERO1B CNPY4 MIR124-1HG CNOT6 ALG11 RFT1
ACSL5 IL17RC PRTG VPS37A EOGT LOC100127886 ZNF91 DEFA4 GRAMD2B EIF1 VCL ZSCAN26 CD68 TMEM184C SCPEP1 MRAP GNRHR2 ELP2 CDKN1A ESR2 FGFR1 SLC50A1 RAB34 RUFY1 ALDH16A1
ZNF761 AKAP5 YIPF3 MMP14 TBX2 NKD2 HOXB5 LY75 MBLAC2 HCG26 RTRAF PDE3B HOXB2 ADGRG6 SLC35D2 POLR2M RNF144B ALDH1A1 CD48 KRT7 ZDHHC5 GHR NAGA LOC441728 GNA15
SGCA TONSL P2RX4 RPL35A RBM46 ZFP14 TFAP2B PLAAT4 SNX12 GOLGA2P3Y LINC00260 SYPL1 ARL17B LHFPL2 LINC00926 PARD6G PILRB COL21A1 HEXIM1 PTGS1 SMARCE1 MS4A7 SYT14 HERC2P2 ZNF69
MAP4K4 ZNF516 LOC100240735 HMGN5 SELENOP BCL7C MIR4435-2HG EBLN2 CLPTM1 SPPL2A RAB17 L1TD1 ATF5 GAS6 SASH3 MRPS22 LOC100130938 LINC00615 SHC1 TNFRSF17 ANO1 C4orf36 SIX4 RENBP IL4R
LCP2 TAX1BP3 BTN2A3P THAP7-AS1 PRDX4 USF1 ANXA7 ZNF618 PCF11 TMEM176A PKDCC LHX6 STK32A RNF170 DVL2 PRDM5 INTS10 CRX CAPN2 MRTO4 ZBTB44 SIGLEC11 SLC16A13 RTL10 RBM14
MAP3K6 ZNF43 ORC2 AKR7A2 PHLDB3 ANP32CP ARHGAP45 RYR1 VPS29 SLC71A2 MIR155HG ITGAM EFNB1 IGIP SERPINB13 ERAP2 F5 SELE

Gene list: SG in primary somatosensory cortex
